microRNA set: Nfatc1
Species: Mus musculus
Database: miEAA, miRTarBase mature

microRNAs (5):
- mmu-miR-466k
- mmu-miR-15a-5p
- mmu-miR-466i-5p
- mmu-miR-466l-5p
- mmu-miR-466d-5p
